Organism: Macaca mulatta
Source: Gene Ontology annotations
Aspect: biological process
Evidence codes: IBA biological aspect of ancestor; IEA electronic annotation; ISS sequence or structural similarity

Genes annotated directly (8):
- IL21 (interleukin 21): involved in, IBA; IEA
- KLRD1 (killer cell lectin like receptor D1): involved in, IBA; IEA
- KLRK1 (killer cell lectin like receptor K1): involved in, IBA; IEA; ISS
- KLRC2 (killer cell lectin like receptor C2): involved in, IBA; ISS
- NCR3 (natural cytotoxicity triggering receptor 3): involved in, IEA; IBA
- F6S178: involved in, IBA
- KLRC1 (killer cell lectin like receptor C1): involved in, IBA
- RASGRP1 (RAS guanyl releasing protein 1): involved in, IBA; IEA

Genes annotated directly: involved in, IEA (10):
CRTAM, NECTIN2, CD160, IL12A, AP1G1, SLAMF6, CADM1, CD226, PIK3C3, MAMU-E

Further genes annotated to more specific terms (4):
- IL12B (interleukin 12B)
- PVR (PVR cell adhesion molecule)
- MAMU-F (major histocompatibility complex, class I, F)
- LOC714190 (poliovirus receptor homolog)

GO term: positive regulation of natural killer cell mediated cytotoxicity
Any process that activates or increases the frequency, rate or extent of natural killer cell mediated cytotoxicity.
Identifier: GO:0045954
Synonyms: positive regulation of natural killer cell mediated cell death; positive regulation of natural killer cell mediated cell killing; positive regulation of NK cell mediated cell death; positive regulation of NK cell mediated cell killing; positive regulation of NK cell mediated cytotoxicity; up regulation of natural killer cell mediated cytotoxicity
Parent terms: is a positive regulation of leukocyte mediated cytotoxicity; is a positive regulation of natural killer cell mediated immunity; is a regulation of natural killer cell mediated cytotoxicity
Regulates: positively regulates natural killer cell mediated cytotoxicity
Child terms with annotated genes: positive regulation of natural killer cell mediated cytotoxicity directed against tumor cell target (7); susceptibility to natural killer cell mediated cytotoxicity (4); positive regulation of natural killer cell degranulation (3)
